Organism: Mus musculus
Source: miEAA, miRTarBase mature

microRNAs (2):
mmu-miR-149-5p, mmu-miR-362-5p

microRNA set: Clmp
